Set: positive regulation of cardioblast differentiation
Species: Homo sapiens
Database: Harmonizome dataset GO Biological Process Annotations 2025
Description: Any process that activates or increases the frequency, rate or extent of cardioblast differentiation, the process in which a relatively unspecialized mesodermal cell acquires the specialized structural and/or functional features of a cardioblast. A cardioblast is a cardiac precursor cell. It is a cell that has been committed to a cardiac fate, but will undergo more cell division rather than terminally differentiating. (Gene Ontology, GO_0051891)
Link: http://amigo.geneontology.org/amigo/term/GO:0051891
Set type: biological process
Association: gene-biological process associations from curated gene annotations
Measurement: association by literature curation

Genes (4):
TBX5, DHX36, NKX2-5, TGFB2
